GO term: regulation of cell fate specification
Species: Mus musculus
Database: Gene Ontology annotations
Description: Any process that mediates the adoption of a specific fate by a cell.
Identifier: GO:0042659
Parent terms: is a regulation of cell fate commitment
Regulates: regulates cell fate specification
Child terms with annotated genes: negative regulation of cell fate specification (6); positive regulation of cell fate specification (4); regulation of mesodermal cell fate specification (6); regulation of endodermal cell fate specification (3); regulation of ectodermal cell fate specification (1); regulation of inner ear auditory receptor cell fate specification (1); regulation of cardiac cell fate specification (1)
Aspect: biological process
Evidence codes: IMP mutant phenotype; NAS non-traceable author statement

Genes annotated directly (13):
- Rbbp7 (retinoblastoma binding protein 7, chromatin remodeling factor): involved in, NAS PMID:22560079
- Chd3 (chromodomain helicase DNA binding protein 3): involved in, NAS PMID:22560079
- Mta3 (metastasis associated 3): involved in, NAS PMID:22560079
- Gatad2a (GATA zinc finger domain containing 2A): involved in, NAS PMID:22560079
- Gatad2b (GATA zinc finger domain containing 2B): involved in, NAS PMID:22560079
- Hdac1 (histone deacetylase 1): involved in, NAS PMID:22560079
- Hdac2 (histone deacetylase 2): involved in, NAS PMID:22560079
- Rbbp4 (retinoblastoma binding protein 4, chromatin remodeling factor): involved in, NAS PMID:22560079
- Mbd3 (methyl-CpG binding domain protein 3): involved in, NAS PMID:22560079
- Mta1 (metastasis associated 1): involved in, NAS PMID:22560079
- Mta2 (metastasis-associated gene family, member 2): involved in, NAS PMID:22560079
- Lmo4 (LIM domain only 4): acts upstream of or within, IMP (regulates cell fate specification) PMID:19323994
- Chd4 (chromodomain helicase DNA binding protein 4): involved in, NAS PMID:22560079

Complexes and other annotated entities (1):
- MBD3/NuRD nucleosome remodeling and deacetylase complex: involved in, NAS PMID:22560079

Further genes annotated to more specific terms (13):
- Esrp1 (epithelial splicing regulatory protein 1)
- Fgf2 (fibroblast growth factor 2)
- Pax6 (paired box 6)
- Nanog (Nanog homeobox)
- Fzd7 (frizzled class receptor 7)
- Fgfr1 (fibroblast growth factor receptor 1)
- Sox17 (SRY (sex determining region Y)-box 17)
- Bmpr1a (bone morphogenetic protein receptor, type 1A)
- Sfrp2 (secreted frizzled-related protein 2)
- Mesp1 (mesoderm posterior 1)
- Dkk1 (dickkopf WNT signaling pathway inhibitor 1)
- Wnt3a (WNT family member 3A)
- Gfi1 (growth factor independent 1 transcription repressor)
